Organism: Homo sapiens
Source: Harmonizome dataset DisGeNET Gene-Disease Associations
Set type: disease
Association: gene-disease associations curated from genetic association studies
Measurement: genetic association by data aggregation from genome-wide association and other genetic association studies

Genes (9):
- DBR1 (debranching RNA lariats 1)
- INSRR (insulin receptor related receptor)
- PSMB8 (proteasome 20S subunit beta 8)
- DNASE1L3 (deoxyribonuclease 1L3)
- MBTPS2 (membrane bound transcription factor peptidase, site 2)
- SLC29A3 (solute carrier family 29 member 3)
- RBM45 (RNA binding motif protein 45)
- NLRP3 (NLR family pyrin domain containing 3)
- HLA-DRB1 (major histocompatibility complex, class II, DR beta 1)

Gene list: Episcleritis
Inflammation of the episclera, a thin layer of tissue covering the white part (sclera) of the eye. (Human Phenotype Ontology, HP_0100534)
Link: https://www.disgenet.org/browser/0/1/0/C0014583
